Disease: muscular dystrophy-dystroglycanopathy type B1
Species: Danio rerio
Database: Alliance of Genome Resources disease annotations
Description: A congenital muscular dystrophy characterized by muscle weakness, cognitive impairment and brain abnormalities and has material basis in mutation to the POMT1 gene that encodes O-mannosyltransferase.
Identifier: DOID:0050588
Synonyms: CMD due to dystroglycanopathy; congenital muscular dystrophy-dystroglycanopathy with impaired intellectual development, type B1; congenital muscular dystrophy, POMT1-related; MDDGB1; MUSCULAR DYSTROPHY-DYSTROGLYCANOPATHY (CONGENITAL WITH IMPAIRED INTELLECTUAL DEVELOPMENT), TYPE B, 1; muscular dystrophy-dystroglycanopathy (congenital with impaired intellectual impairment), type B, 1
Parent terms: is a autosomal recessive disease; is a muscular dystrophy-dystroglycanopathy type B; is a intellectual disability
Evidence codes: IEA electronic annotation; TAS traceable author statement

Associated genes (8):
- b4gat1 (beta-1,4-glucuronyltransferase 1): implicated via orthology, IEA based on B4gat1 (Mmu)
- dag1 (dystroglycan 1): implicated, TAS PMID:23109907
- fkrp (fukutin related protein): implicated, TAS PMID:31391079 | implicated via orthology, IEA based on Fkrp (Mmu)
- fktn (fukutin): implicated via orthology, IEA based on Fktn (Mmu)
- inpp5ka (inositol polyphosphate-5-phosphatase Ka): implicated, TAS PMID:28190459
- large1 (LARGE xylosyl- and glucuronyltransferase 1): implicated via orthology, IEA based on Large1 (Mmu)
- pomgnt1 (protein O-linked mannose N-acetylglucosaminyltransferase 1 (beta 1,2-)): implicated via orthology, IEA based on Pomgnt1 (Mmu)
- pomt1 (protein-O-mannosyltransferase 1): implicated via orthology, IEA based on POMT1 (Hsa), Pomt1 (Mmu)
